Organism: Mus musculus
Source: Mouse Genome Informatics, Mammalian Phenotype annotations of single-gene genotypes

Genes whose perturbation gives this phenotype (1):
- Hoxa13 (homeobox A13): Hoxa13<Hd>/Hoxa13<+> PMID:10210434

Further genes annotated to more specific terms (2):
Ahr, Cdkn1a

Phenotype: small prostate gland dorsolateral lobe
reduced size of the rodent prostate lobe that lies in the triangular area between urethra and seminal vesicle
Identifier: MP:0009740
Synonyms: decreased prostate gland dorsolateral lobe size; small DLP; small dorsolateral prostate
Parent terms: is a abnormal prostate gland dorsolateral lobe morphology
Child terms with annotated genes: decreased prostate gland dorsolateral lobe weight (2)
